monoamine transmembrane transporter activity
Homo sapiens, Harmonizome dataset GO Molecular Function Annotations 2023

Catalysis of the transfer of monoamines, organic compounds that contain one amino group that is connected to an aromatic ring by an ethylene group (-CH2-CH2-), from one side of the membrane to the other. (Gene Ontology, GO_0008504)

Link: http://amigo.geneontology.org/amigo/term/GO:0008504
Set type: molecular function
Association: gene-molecular function associations from curated gene annotations
Measurement: association by literature curation

Genes (12):
- SLC18B1 (solute carrier family 18 member B1)
- SLC22A3 (solute carrier family 22 member 3)
- SLC29A4 (solute carrier family 29 member 4)
- SLC6A4 (solute carrier family 6 member 4)
- SLC18A3 (solute carrier family 18 member A3)
- SLC29A3 (solute carrier family 29 member 3)
- SLC6A3 (solute carrier family 6 member 3)
- SLC18A1 (solute carrier family 18 member A1)
- SLC22A1 (solute carrier family 22 member 1)
- SLC18A2 (solute carrier family 18 member A2)
- SLC6A2 (solute carrier family 6 member 2)
- SLC22A2 (solute carrier family 22 member 2)
